Cbx7 (chromobox 7)
Mus musculus, RegNetwork

Targets (10):
Phc1 Pcgf6 Pcgf2 Hmga1 Rnf2 Rybp Ring1 Mph1 H3f3a H4c16
